visceral leishmaniasis
Saccharomyces cerevisiae S288C, Alliance of Genome Resources disease annotations

A leishmaniasis that is the most severe form of the disease caused by protozoan parasites of the Leishmania genus, resulting in the infection of the internal organs such as liver, spleen and bone marrow. The symptoms include fever, weight loss, and an enlarged spleen and liver.

Identifier: DOID:9146
Synonyms: black fever; infection by visceral leishmaniasis; kala azar
Parent terms: is a bone disease; is a splenic disease; is a liver disease; is a leishmaniasis
Evidence codes: IEA electronic annotation

Associated genes (4):
- SMF3 (putative divalent metal ion transporter SMF3): implicated via orthology, IEA based on SLC11A1 (Hsa)
- SMF1 (divalent metal ion transporter SMF1): implicated via orthology, IEA based on SLC11A1 (Hsa)
- SMF2 (divalent metal ion transporter SMF2): implicated via orthology, IEA based on SLC11A1 (Hsa)
- HMX1 (Hmx1p): marker via orthology, IEA based on HMOX1 (Hsa)
